GO term: adenylate cyclase binding
Species: Gallus gallus
Database: Gene Ontology annotations
Description: Binding to an adenylate cyclase.
Identifier: GO:0008179
Synonyms: adenylyl cyclase binding
Parent terms: is a enzyme binding
Aspect: molecular function
Evidence codes: IBA biological aspect of ancestor; IEA electronic annotation

Genes annotated directly (4):
- AKAP5 (A-kinase anchoring protein 5): enables, IEA; IBA
- CAP1 (cyclase associated actin cytoskeleton regulatory protein 1): enables, IBA
- A0A8V0YDX3: enables, IEA
- ADCY5 (adenylate cyclase 5): enables, IEA
